Organism: Homo sapiens
Source: miEAA, MNDR precursor

microRNAs (131):
- hsa-mir-129-2
- hsa-mir-548a-1
- hsa-mir-129-1
- hsa-mir-135a-2
- hsa-mir-24-1
- hsa-mir-519a-1
- hsa-mir-526a-2
- hsa-mir-378d-1
- hsa-mir-550a-1
- hsa-mir-9-3
- hsa-mir-376a-1
- hsa-mir-548a-3
- hsa-mir-941-1
- hsa-mir-941-3
- hsa-mir-103b-1
- hsa-let-7a-3
- hsa-mir-26a-1
- hsa-mir-550b-1
- hsa-mir-124-3
- hsa-mir-1972-1
- hsa-mir-105-1
- hsa-mir-153-1
- hsa-mir-1302-7
- hsa-mir-138-1
- hsa-mir-199a-2
- hsa-mir-513a-2
- hsa-mir-450a-1
- hsa-mir-1285-2
- hsa-mir-550b-2
- hsa-mir-151a
- hsa-mir-153-2
- hsa-mir-101-2
- hsa-mir-516b-2
- hsa-mir-199a-1
- hsa-mir-1302-5
- hsa-mir-124-2
- hsa-mir-1-2
- hsa-mir-521-2
- hsa-mir-7-3
- hsa-mir-30c-2
- hsa-mir-103b-2
- hsa-mir-509-1
- hsa-mir-16-2
- hsa-mir-941-4
- hsa-mir-329-1
- hsa-mir-514a-2
- hsa-mir-24-2
- hsa-mir-320b-2
- hsa-mir-509-3
- hsa-mir-124-1
- hsa-mir-450a-2
- hsa-mir-519a-2
- hsa-mir-181b-2
- hsa-mir-1302-2
- hsa-mir-516b-1
- hsa-let-7f-2
- hsa-mir-135a-1
- hsa-mir-548d-2
- hsa-mir-515-1
- hsa-mir-320b-1
- hsa-let-7f-1
- hsa-mir-526a-1
- hsa-mir-92a-2
- hsa-mir-203a
- hsa-mir-516a-1
- hsa-mir-196a-1
- hsa-mir-516a-2
- hsa-mir-7-1
- hsa-mir-518a-1
- hsa-mir-30c-1
- hsa-mir-194-1
- hsa-mir-103a-1
- hsa-mir-133a-1
- hsa-mir-92a-1
- hsa-mir-7-2
- hsa-mir-194-2
- hsa-mir-521-1
- hsa-mir-550a-2
- hsa-mir-548d-1
- hsa-mir-103a-2
- hsa-mir-515-2
- hsa-mir-514a-1
- hsa-mir-548a-2
- hsa-mir-1302-1
- hsa-mir-196a-2
- hsa-mir-1285-1
- hsa-mir-218-2
- hsa-mir-1302-4
- hsa-mir-512-1
- hsa-let-7a-1
- hsa-mir-101-1
- hsa-mir-26a-2
- hsa-mir-1233-2
- hsa-mir-3130-2
- hsa-mir-518a-2
- hsa-mir-128-1
- hsa-mir-1-1
- hsa-mir-664a
- hsa-mir-320d-2
- hsa-mir-320d-1
- hsa-mir-320c-2
- hsa-mir-3130-1
- hsa-mir-1302-6
- hsa-mir-451a
- hsa-mir-320c-1
- hsa-mir-16-1
- hsa-mir-550a-3
- hsa-let-7a-2
- hsa-mir-3179-3
- hsa-mir-9-1
- hsa-mir-378d-2
- hsa-mir-3179-1
- hsa-mir-1184-1
- hsa-mir-105-2
- hsa-mir-509-2
- hsa-mir-1302-3
- hsa-mir-133a-2
- hsa-mir-514a-3
- hsa-mir-1302-8
- hsa-mir-486-1
- hsa-mir-329-2
- hsa-mir-371a
- hsa-mir-3179-2
- hsa-mir-1233-1
- hsa-mir-9-2
- hsa-mir-218-1
- hsa-mir-138-2
- hsa-mir-512-2
- hsa-mir-513a-1
- hsa-mir-376a-2
- hsa-mir-663a

microRNA set: Precursor Cell Lymphoblastic Leukemia-Lymphoma
